# PD232465

Organism: Homo sapiens
Source: Probes & Drugs

Targets (11):
- ALDH1A1 (aldehyde dehydrogenase 1 family member A1): biochemical pActivity 4.55
- AMPC: biochemical pActivity 5.3
- HPGD (15-hydroxyprostaglandin dehydrogenase): biochemical pActivity 4.5
- HTT (huntingtin): biochemical pActivity 4.7
- KMT2A (lysine methyltransferase 2A): biochemical pActivity 4.95
- LMNA (lamin A/C): biochemical pActivity 5.15
- MAPT (microtubule associated protein tau): biochemical pActivity 5.05
- MEN1 (menin 1): biochemical pActivity 4.95
- NCOA3 (nuclear receptor coactivator 3): cellular pActivity 5.18
- RORC (RAR related orphan receptor C): biochemical pActivity 4.9
- UL48: cellular pActivity 5.08
